Gene list: TE14
Species: Homo sapiens
Database: Harmonizome dataset CCLE Cell Line Gene CNV Profiles
Description: A immortal human esophagus-derived cell line cell that has the characteristics: Human cell line derived from esophageal cancer. Moderately differentiated squamous cell carcinoma. TKG0265(Deposited from Tohoku Univ.). (Cell Line Ontology, CLO_0051374)
Set type: cell line
Association: gene-cell line associations by copy number variation of gene across cell lines
Measurement: copy number variation by microarray

High copy number (696):
NANS, TBC1D2, HEMGN, TRMO, ANKH, TGFBR1, COL15A1, CORO2A, MIR4637, ALG2, ANKS6, ANP32B, SEC61B, FOXE1, TRIM14, GALNT12, LOC100128361, BICD2, ANKRD19P, IPPK, ZNF484, FGD3, LOC285626, GABRA6, IL12B,
RNF145, LOC285629, GABRA1, MIR3142, PTTG1, SLU7, UBLCP1, C1QTNF2, ZBED8, MIR146A, GABRB2, ADRA1B, CCNJL, FABP6, ATP10B, TTC1, LOC285627, PWWP2A, CTSV, SLC71A3P, GAS2L1P2, LOC441455, PRXL2C, LOC100499484, HABP4,
ZNF367, LINC00092, LOC158434, LOC158435, MIR4291, BARX1, HSD17B3, SLC35D2, NUTM2G, CDC14B, TMEM245, FRRS1L, MIR32, ABITRAM, ACTL7B, ACTL7A, GABRG2, CTNNAL1, ELP1, EPB41L4B, PTPN3, PALM2AKAP2, LRRC37A5P, MUSK, LPAR1,
NINJ1, CARD19, RAD23B, KLF4, ZNF462, OR13D1, LOC286367, NIPSNAP3B, RNF20, OR13C9, NIPSNAP3A, PPP3R2, PGAP4, ZNF189, ALDOB, MRPL50, BAAT, CYLC2, PLPPR1, OR13C4, OR13C3, OR13F1, OR13C8, GRIN3A, SMC2,
OTULINL, OTULIN, LOC100130744, OR2K2, ZNF483, ECPAS, DNAH5, AGTPBP1, LOC441454, LOC100132781, ZNF782, ZNF510, NTRK2, TXNDC8, C9orf152, TXN, CCNG1, NUDCD2, TEX10, MSANTD3-TMEFF1, TMEFF1, CAVIN4, MSANTD3, ERP44, PTPDC1,
ZNF169, ERCC6L2, ERCC6L2-AS1, NUTM2F, MIR3074, MIR24-1, MIR27B, MIR23B, LOC100507346, LINC02603, FBP2, FBP1, MIRLET7D, MIRLET7F1, MIRLET7A1, MIR2278, STX17, STX17-AS1, ATF7IP, LOC286359, XPA, NCBP1, TMOD1, TDRD7, SUGT1P4-STRA6LP-CCDC180,
CCDC180, SPDL1, TMEM38B, TAL2, FKTN, LOC100128076, SNORA84, IARS1, MIR4670, LINC00475, SPTLC1, MIR3651, SUSD3, ROR2, MIR3910-1, MIR3910-2, FSD1L, PTPRB, PTPRR, PTGR1, OR11H2, NOL8, OMD, OGN, OR4K1,
OR4K5, OR4M1, OR4Q3, OR4K2, OR4N2, FAM120AOS, FAM120A2P, FAM120A, WNK2, PHF2, ISCA1, TUT7, C9orf153, GRIP1, SVEP1, CAND1, HMMR, MAT2B, INVS, SI, AOPEP, LOC100132077, SLC71A2, MIR218-2, MIR585,
OR13C5, WBP11, H4C16, H2AJ, GUCY2C, PLBD1, GABBR2, IL22, SAXO6, IL26, IFNG, FANCC, TSTD2, ABCA1, SKP1P2, KCNMB4, LTBP1, DYRK2, DEFB108B, LOC100129216, FAM86C1P, LOC100133315, S1PR3, ASPN, GOLM1,
SECISBP2, CKS2, MIR3153, SEMA4D, GADD45G, SHC3, UNQ6494, OR10G3, SALL2, STRAP, OR10G2, OR4E2, NAA35, LOC389765, MIR4290, LOC286370, LINC01501, DIRAS2, ECM2, MGST1, LMO3, CTSL, GAS1, LOC100506834, LINC02872,
LOC494127, CTSL3P, LOC440173, LOC286238, MIR4289, NXNL2, SPIN1, ZNF84, METTL3, SPATA31E1, LOC392364, CTSLP8, OR13C2, NR4A3, SMCO3, ART4, C12orf60, SPATA31C2, CDK20, SNORA70G, RAP1B, CPSF6, MIR1279, LOC100507250, DAPK1,
EPS8, RERGL, OR4K13, DERA, ARHGDIB, ERP27, PDE6H, MGP, RERG, PTPRO, NFIL3, LOC100129316, AUH, RARS1, FBLL1, MIR103B1, MIR103A1, PANK3, WWC1, OR4K14, CENPP, RAB2B, RPGRIP1, TOX4, SNORD8,
SNORD9, CHD8, SUPT16H, LINC00641, TRIO, OR5AU1, TMEM253, ZNF219, CT45A3, LIN52, NUP107, FRS2, MIR3913-1, LRRC10, CCT2, MIR3913-2, YEATS4, LYZ, CNOT2, RAB3IP, BEST3, OR4K15, MIR3974, HNRNPC, RNASE8,
RNASE7, ARHGEF40, TPPP2, NDRG2, RNASE13, SLC39A2, METTL17, RNASE2, OR4K17, SLC35E3, BASP1-AS1, BASP1, TENM2, RNASE1, OR6S1, RNASE6, EDDM3B, EDDM3A, ANG, OR4L1, RNASE9, RNASE12, RNASE11, PIK3C2G, MDM2,
CPM, MARCHF11, ZNF622, MYO10, RETREG1, PLEKHG1, SV2C, FBXL7, MIR3664, TMPRSS11F, PARP2, RPPH1, OR11G2, SNORD126, CCNB1IP1, TTC5, KRTAP5-7, KRTAP5-10, KRTAP5-9, KRTAP5-8, OR11H4, OR11H6, RNASE10, PNP, OR4N5,
DOCK2, POTEH, TEP1, KLHL33, APEX1, PIP4P1, OSGEP, IGHMBP2, NADSYN1, KRTAP5-11, SHANK2-AS1, RNASE4, MRGPRD, DHCR7, SUSD1, OR11H1, SLC44A1, TPH2, RAB21, MRS2P2, TBC1D15, TRHDE-AS1, ZFC3H1, THAP2, FAABTP,
FOLR3, FOLR1, INPPL1, PHOX2A, FOLR2, LAMTOR1, ANAPC15, SNORD24, STKLD1, SURF4, SNORD36A, SURF1, SURF2, RPL7A, SNORD36B, SNORD36C, REXO4, ADAMTS13, MED22, MYMK, SLC2A6, CACFD1, ADAMTSL2, FAM163B, DPY19L2,
FLJ42102, MIR4668, MRGPRF, GNG10, DNAJC25, DNAJC25-GNG10, GTF3C5, GFI1B, TSC1, CLPB, DBH, RALGDS, ABO, GBGT1, OBP2B, LRTOMT, MIR3165, TSPAN8, SURF6, BRINP1, SHOC1, UGCG, SPACA9, SARDH, BRD3OS,
BRD3, RNU6ATAC, LGR5, TLR4, IL18BP, RNF121, NUMA1, TCERG1L, SNORA70C, SHANK2, AK8, TRIM32, WDR5, C5, TMEM268, RAB14, MIR147A, SYK, RNASE3, RNASE2CP, TRHDE, CNTRL, LOC100288842, FBXW2, PSMD5,
CUTALP, PHF19, AK1, MIR4672, ST6GALNAC6, TNFSF8, STOM, GSN, LOC100505478, TRAF1, MEGF9, ASTN2-AS1, CDK5RAP2, LINC00474, TNC, OR1L4, PIP5KL1, OR1B1, OR1Q1, OR1L3, PTGS1, ST6GALNAC4, RPL12, SNORA65, TNFSF15,
MRRF, OR1L1, TPCN2, OR1N2, OR1J2, OR1N1, OR1J1, OR1L8, OR1J4, GGTA1P, FADD, CTTN, DELEC1, ANO1, SNX6, ZNF79, RABEPK, PPP6C, SCAI, LRSAM1, OR5C1, OR1K1, DPM2, OR1L6, CRB2,
MIR601, GUSBP1, LHX6, RBM18, GNA12, MIR181A2, MIR181B2, DAB2IP, MIR181A2HG, GOLGA1, NIBAN2, MIR548K, LHX2, PPFIA1, MIR3960, CDK9, MIR2861, OLFML2A, ENG, FPGS, PTRH1, CFAP157, TOR2A, SH2D3C, TTC16,
ZBTB34, PAPPA, GARNL3, SLC2A8, ADGRD2, NR5A1, LMX1B, LOC100129034, PSMB7, MIR548I3, MIR4478, NRON, MVB12B, LRRTM3, PBX3, PDCL, SNORD90, RC3H2, MIR600HG, ZBTB26, ZBTB6, MIR600, STRBP, GPR21, RABGAP1,
EEIG1, VAV2, MIR3911, ZBTB43, TTLL11, RPL35, ARPC5L, HSPA5, NAIF1, FGF4, FGF3, C6, WDR38, NEK6, MORN5, NR6A1, STXBP1, MAGI2, MAPKAP1, ANGPTL2, SLC4A4, MIR602, NDUFA8, EHMT1, GAPVD1,
MYEOV, TUBBP5, DENND1A, POTEG, ZMYND19, ARRDC1, ARRDC1-AS1, TMEM200A, RALGPS1, LTO1, FGF19, CCND1, L3MBTL3, TMEM244, TAAR3P, TAAR2, TAAR1, SAMD3, C6orf58, OCM2, SLIT3, TAAR5, ARHGAP18, MTCL3, KIAA0408,
CELP, POTEM, THEMIS, LPCAT2, CAPNS2, MMP2, AKAP7, SMLR1, SNORD100, SLC18B1, RPS12, SNORD101, SNORA33, STX7, VNN2, VNN3P, TAAR6, TAAR8, VNN1, TAAR9, ARG1, SLITRK3, EPB41L2, LAMA2, RNF146,
ECHDC1, RSPO3, LINC01013, CENPW, CCN2, PYDC2, GMNC, MED23, CTAGE9, OR2A4, ENPP3, UTS2B, LINC01312, TCF21, PTPRK, LINC00326, ENPP1, CTNNA3, OSTN, CCDC50, LPP-AS2, FLJ42393, IYD, TBPL1, SLC2A12,
NHSL1-AS1, LOC100507462, ABRACL, REPS1, OLIG3, CCDC28A, ASTN2, TMEM207, CLDN1, CLDN16, HECA, TRMT11, OPRM1, SNAR-I, MIR3662, HEBP2, MIR3145, NHSL1, PPP1R14C, TPRG1-AS2, HMGA1P7

Low copy number (296):
PPP3CB, ENOX1, COX10-DT, SEMA6A, PDGFRA, LINC01559, EMP1, GSG1, MET, STXBP6, DTWD2, GADL1, FAM3C, GRIN2B, KCNH7, DHRS4L2, TRIML1, ZFP42, TRIML2, LOC339975, DPP6, MIR4756, CCT8L2, LINC01060, MIPEPP3,
KIAA0825, TPTEP1, LINC01310, RUNX1, PMCH, TGFBR2, CELA3A, PARPBP, DONSON, SON, CRYZL1, GART, ATP5PO, SLC5A3, MRPS6, MIR924HG, LINC00310, SMIM11, KCNE2, IL10RB-DT, IL10RB, DNAJC28, LINC00649, IFNAR2, LINC01548,
MTSS1, NEDD4L, IFNAR1, ATXN7L3B, CDC27, WNK1, OLIG1, TMEM50B, IFNGR2, LOC100507377, CAPS2, GLIPR1L1, OLIG2, CLIC6, SLC8A1-AS1, KRR1, GLIPR1, KCNC2, GLIPR1L2, PAXBP1-AS1, EPCIP, SYNJ1, CFAP298, LINC00160, NDUFB2-AS1,
ADCK2, NDUFB2, MKRN1, ADRB2, SH3TC2, AFAP1L1, MIR143, MIR145, IL17B, BBS10, LINC00159, EPCIP-AS1, PAXBP1, HDAC3, ARAP3, LOC100505658, RELL2, FCHSD1, TCP10L, KDM7A-DT, SNORA80A, URB1-DT, EVA1C, GGT3P, MIS18A,
DENND2A, KDM7A, PLGRKT, CD74, TCOF1, RPS14, ARSI, CAMK2A, CSNK1A1, MRPS33, MYOZ3, RBM22, GRPEL2, PCYOX1L, OSBPL8, HMGXB3, ARHGEF37, TIGD6, SLC26A2, PDE6A, SLC37A3, SPINK6, SPINK7, C5orf46, SPINK14,
MRAP, URB1, OR6B1, FBXO38, HTR4, OR2F1, ITSN1, OR2F2, CLEC2L, KLRG2, FMC1, PRSS37, CDX1, LOC100129148, FMC1-LUC7L2, LUC7L2, SSBP1, WEE2, DENND11, WEE2-AS1, OR2A5, SYNPO, DCTN4, PHLDA1, NAP1L1,
SMIM3, RCAN1, ZDHHC17, CSRP2, SPRY4, MIR4468, IFT56, TMEM213, ZC3HAV1L, DIAPH1, ZC3HAV1, TRIM24, SOD1, GNPDA1, RNF14, PCDH1, LOC729080, SCAF4, LINC01426, SCGB3A2, C5orf58, COMMD10, MIR378E, FAM131B, ZYX,
TMEM139, CASP2, GSTK1, CLCN1, AKR1D1, MYF5, MYF6, MIR617, RAB19, NDFIP1, SPINK9, OR9A4, TAS2R3, TAS2R4, TAS2R5, CLEC5A, SLC6A7, OR2A12, OR2A2, OR2A25, AGK, OR2A14, TAS2R40, SOFU1, KEL,
TRPV5, EPHB6, NDST1, CARMN, MIR5197, E2F7, OR6V1, OR6W1P, OR9A2, KIAA1549, KRTAP19-8, SVOPL, PODXL, ST7-AS1, ST7-OT4, PCDH12, ST7-OT3, WNT2, ASZ1, KCNE1, TAS2R41, TAS2R60, EPHA1, POU4F3, ANKRD7,
TAS2R38, UBN2, CAPZA2, TRPV6, HUNK, MIR490, LOC100130880, CREB3L2, MIR3912, ATP6V0A4, LUZP6, MTPN, DELE1, CSF1R, PPARGC1B, ST7-AS2, CTTNBP2, KRTAP11-1, CFTR, KRTAP21-2, KRTAP21-1, KRTAP21-3, SPINK1, KRTAP7-1, LINC01366,
FOXI1, MIR1252, MOXD2P, GPR151, TCERG1, LARS1, PPP2R2B-IT1, RBM27, LIN7A, NOBOX, PDGFRB, KCTD16, LINC00189, ARHGAP26-AS1, YIPF5, GRIK1-AS1, HIPK2, IRGM, PARP12, STK32A, PCDHGC5, PCDHGC3, PCDHGC4, NPM1, FGF18,
H3-5, LINC00113, FAM180A, KRTAP8-1, RESF1, KCNMB1, HMGN1, LOC93432, SPINK5, BRWD1-AS1, LINC01000, MIR802, WNT16, CBR1, SETD4, GRXCR2, CBR3, JAKMIP2, CHAF1B, MORC3, HMHB1
